microRNA set: myeloid cell development
Species: Mus musculus
Database: miEAA, miRPathDB GO Biological process mature

microRNAs (12):
- mmu-miR-532-5p
- mmu-miR-449a-5p
- mmu-miR-23a-3p
- mmu-miR-34a-5p
- mmu-miR-135b-5p
- mmu-miR-23b-3p
- mmu-miR-582-5p
- mmu-miR-449c-5p
- mmu-miR-135a-5p
- mmu-miR-449b
- mmu-miR-34c-5p
- mmu-miR-511-5p
